Organism: Danio rerio
Source: Gene Ontology annotations
Aspect: biological process
Evidence codes: IBA biological aspect of ancestor; IGI genetic interaction; IMP mutant phenotype

Genes annotated directly (2):
- kif5aa (kinesin family member 5A, a): acts upstream of or within, IGI with ZFIN:ZDB-GENO-150210-15 PMID:25355224; IGI with ZFIN:ZDB-GENO-150210-16 PMID:25355224; IGI with ZFIN:ZDB-GENO-150210-17 PMID:25355224; IGI with ZFIN:ZDB-GENO-150210-18 PMID:25355224; 3 more
- kifbp (kinesin family binding protein): acts upstream of or within, IGI with ZFIN:ZDB-GENO-150210-15 PMID:25355224; IGI with ZFIN:ZDB-GENO-150210-18 PMID:25355224; IGI with ZFIN:ZDB-GENO-150211-1 PMID:25355224; IMP PMID:25355224 | involved in, IBA

GO term: neuron projection maintenance
The organization process that preserves a neuron projection in a stable functional or structural state. A neuron projection is a prolongation or process extending from a nerve cell, e.g. an axon or dendrite.
Identifier: GO:1990535
Synonyms: neuron process maintenance; neuron protrusion maintenance; neuronal cell projection maintenance
Parent terms: is a neuron projection organization
